Organism: Homo sapiens
Source: Harmonizome dataset GO Biological Process Annotations
Set type: biological process
Association: gene-biological process associations from curated gene annotations
Measurement: association by literature curation

Genes (8):
- CYP11A1 (cytochrome P450 family 11 subfamily A member 1)
- EGR1 (early growth response 1)
- GATA4 (GATA binding protein 4)
- HMGCS1 (3-hydroxy-3-methylglutaryl-CoA synthase 1)
- INHBA (inhibin subunit beta A)
- NOTCH1 (notch receptor 1)
- POR (cytochrome p450 oxidoreductase)
- STAR (steroidogenic acute regulatory protein)

Gene list: cellular response to follicle-stimulating hormone stimulus
Any process that results in a change in state or activity of a cell (in terms of movement, secretion, enzyme production, gene expression, etc.) as a result of a follicle-stimulating hormone stimulus. (Gene Ontology, GO_0071372)
Link: http://amigo.geneontology.org/amigo/term/GO:0071372
